# MARCH10

Organism: Homo sapiens
Source: Harmonizome dataset Pathway Commons Protein-Protein Interactions
Set type: interacting protein
Association: protein-protein associations from low-throughput or high-throughput protein-protein interaction data
Measurement: association by data aggregation

membrane-associated ring finger (C3HC4) 10, E3 ubiquitin protein ligase. MARCH10 is a member of the MARCH family of membrane-bound E3 ubiquitin ligases (EC 6.3.2.19). MARCH enzymes add ubiquitin (see MIM 191339) to target lysines in substrate proteins, thereby signaling their vesicular transport between membrane compartments (Morokuma et al., 2007 [PubMed 17604280]).[supplied by OMIM, Apr 2010] (NCBI Entrez Gene Database, 162333)

Genes (4):
APP CTBP1 SRPK2 UBE2H

Link: http://www.ncbi.nlm.nih.gov/gene/162333
